response to iron ion
Sus scrofa, Gene Ontology annotations

Any process that results in a change in state or activity of a cell or an organism (in terms of movement, secretion, enzyme production, gene expression, etc.) as a result of an iron ion stimulus.

Identifier: GO:0010039
Synonyms: response to iron
Parent terms: is a response to metal ion
Child terms with annotated genes: response to iron(II) ion (2); cellular response to iron ion (5)
Aspect: biological process
Evidence codes: IEA electronic annotation

Genes annotated directly: involved in, IEA (6):
FXN, HAMP, HFE, HIF1A, KDSR, TFR2

Complexes and other annotated entities (1):
- lncRNA (ENSSSCG00030012683.1): involved in, IEA

Further genes annotated to more specific terms (5):
ACO1, BMP6, SLC25A39, SNCA, TF
